Organism: Homo sapiens
Source: Rat Genome Database disease ontology annotations
Evidence codes: IAGP association of genotype and phenotype

Genes annotated directly (1):
- WDR19 (WD repeat domain 19): IAGP from ClinVar; IAGP from OMIM; IAGP from ClinVar PMID:16199547; 7 more

Disease: asphyxiating thoracic dystrophy 5
An asphyxiating thoracic dystrophy that has material basis in homozygous mutation in the WDR19 gene on chromosome 4p14.
Identifier: DOID:0110089
Synonyms: ATD5; short-rib thoracic dysplasia 5 with or without polydactyly; SRTD5
Parent terms: is a asphyxiating thoracic dystrophy; is a autosomal recessive disease; is a respiratory failure
